Organism: Schizosaccharomyces pombe
Source: PomBase single-locus phenotype annotations

Genes whose perturbation gives this phenotype (2):
- pmd1 (leptomycin transmembrane transporter Pmd1): pmd1delta (deletion, cell growth assay) PMID:24059229
- rav1 (RAVE complex subunit Rav1): rav1delta (deletion, cell growth assay) PMID:24059229

Phenotype: sensitive to epirubicin
A phenotype observed in the vegetative growth phase of the life cycle in which cells show increased sensitivity to epirubicin. Cells stop growing (and may die) at a concentration of epirubicin that allows wild type cells to grow.
Identifier: FYPO:0003679
Synonyms: hypersensitive to epirubicin; sensitive to 4'-epidoxorubicin; sensitive to epirubicin during vegetative growth
Parent terms: is a increased sensitivity to chemical during vegetative growth
